Organism: Candida tropicalis MYA-3404
Source: Gene Ontology annotations
Aspect: biological process
Evidence codes: IEA electronic annotation

Genes annotated directly (2):
- BUB1 (protein kinase): acts upstream of or within, IEA
- RAD53 (serine/threonine/tyrosine protein kinase): acts upstream of or within, IEA

Further genes annotated to more specific terms (13):
- BUB2 (Bub2p)
- CTRG_02793 (PIKK family serine/threonine-protein kinase)
- CTRG_03964 (uncharacterized protein)
- DDC1 (Ddc1p)
- GIN1 (chromatin-modulating protein)
- GLC7 (type 1 serine/threonine-protein phosphatase catalytic subunit)
- MAD2 (spindle checkpoint protein)
- MEC3 (Mec3p)
- MPS1 (serine/threonine/tyrosine protein kinase)
- RAD9 (chromatin-binding protein)
- SDS22 (type 1 protein phosphatase-activating protein)
- SGO1 (Sgo1p)
- TEL1 (DNA-binding protein kinase)

GO term: cell cycle checkpoint signaling
A signaling process that controls cell cycle progression by monitoring the integrity of specific cell cycle events. A cell cycle checkpoint begins with detection of deficiencies or defects and ends with signal transduction.
Identifier: GO:0000075
Synonyms: cell cycle checkpoint; signal transduction involved in cell cycle checkpoint; signal transduction involved in G2/M transition checkpoint
Parent terms: is a intracellular signal transduction; is a negative regulation of cell cycle phase transition
Child terms with annotated genes: mitotic cell cycle checkpoint signaling (5); DNA integrity checkpoint signaling (9); spindle checkpoint signaling (5)
